# Dmel\CG18011 (uncharacterized protein)

Organism: Drosophila melanogaster
Source: TFLink, small- and large-scale evidence

Targets (142):
alpha-Est10, Anp32a, AnxB9, bcd, ben, beta-Man, cana, CD98hc, CG10237, CG10237-RC, CG10418, CG10914, CG11737, CG12237, CG12676-RA, CG13077, CG13766, CG1416, CG14852, CG14852-RA, CG15025, CG15445, CG15517, CG15641, CG15641-RA,
CG15642, CG17266, CG18011, CG2201, CG3009, CG31036, CG31149-RA, CG32107, CG32107-RA, CG32955, CG33170, CG33170-RA, CG33977-RA, CG3808, CG41099, CG42238, CG42238-RA, CG42389-RG, CG42445, CG42613, CG42674, CG43886, CG4476, CG4678, CG5646,
CG6294, CG6299, CG6983, CG8087, CG8204, CG8249, CG9175, CG9205, CG9674, CG9966, cmet, Cortactin, Cpr, CSN7, csw, cutlet, CycD, CYLD, Cyt-c-p, Dpm3, ed, ed-RA, eIF4E1, Gasp, GatC,
Gdap2, GILT1, Glyctk, Gmap, gs, Gug, HtrA2, Idh, Idh-RC, Itgbn, jing, kdn, Kots, loco, lolal, Lrp4, LysB, MICU1, mor, Mpc1, mri, mRpL11, mtgo, mTTF, Myo10A,
Nepl8, Nsf2, nudC, Nup58, Orc2, PIG-H, PIG-Wa, pigs, Plc21C, Pngl, PolG2, Polr1E, Polr2C, Pp2A-29B, RabGGTa, Rexo5, RFeSP, RpS4, Sec61gamma, Sep4-RG, Septin4, Shab, shtd, SNF4Agamma, snRNP-U1-70K,
sowah, Sptr, Ssadh, step, tej, TER94, Tm1, trio, trio-RA, trio-RE, tun, U3-55K, Ulp1, unc, Vha13, wake, zpg
